# Nodal

Organism: Mus musculus
Source: miEAA, miRTarBase mature

microRNAs (4):
mmu-miR-467f, mmu-miR-466f-3p, mmu-miR-466n-3p, mmu-miR-669m-3p
